capillary hemangioma
Drosophila melanogaster, Alliance of Genome Resources disease annotations

A hemangioma that is characterized by the presence of capillary-sized vascular channels without prominent epithelioid endothelial cells.

Identifier: DOID:2725
Synonyms: capillary haemangioma; capillary hemangiomas; cellular hemangioma of infancy; congenital vascular hamartoma; congenital vascular naevus; infantile hemangioma
Parent terms: is a bone benign neoplasm; is a capillary disease; is a hemangioma; is a orbital disease
Child terms with annotated genes: pulmonary venoocclusive disease 2 (1); hemangioblastoma (7)
Evidence codes: IEA electronic annotation

Associated genes (3):
- Ccn (Ccn): marker via orthology, IEA based on CCN1 (Hsa)
- Pvr (PDGF- and VEGF-receptor related): implicated via orthology, IEA based on KDR (Hsa); IEA based on FLT4 (Hsa)
- Glut1 (Glucose transporter 1): marker via orthology, IEA based on SLC2A1 (Hsa)

Further genes annotated to more specific terms (8):
- C901 (C901)
- CycD (Cyclin D)
- Delta (delta)
- Gcn2 (Gcn2)
- Hey (Hairy/E(spl)-related with YRPW motif)
- sima (similar)
- Vhl (von Hippel-Lindau)
- Vmat (Vesicular monoamine transporter)
